ARMC3
Homo sapiens, Harmonizome dataset NURSA Protein-Protein Interactions

armadillo repeat containing 3. Armadillo/beta-catenin (CTNNB1; MIM 116806)-like (ARM) domains are imperfect 45-amino acid repeats involved in protein-protein interactions. ARM domain-containing proteins, such as ARMC3, function in signal transduction, development, cell adhesion and mobility, and tumor initiation and metastasis (Li et al., 2006 [PubMed 16915934]).[supplied by OMIM, Mar 2008] (NCBI Entrez Gene Database, 219681)

Link: http://www.ncbi.nlm.nih.gov/gene/219681
Set type: interacting protein
Association: protein-protein associations by co-occurrence of proteins in complexes recovered using IP-MS
Measurement: protein complex by immuno-precipitation followed by mass spectrometry

Genes (5):
NKAIN3 UBQLN4 TCEA1 MINK1 IFT172
